# Diabetes Mellitus, Sudden-Onset

Organism: Homo sapiens
Source: DisGeNET, all sources
Class: Disease or Syndrome

Score 0.3 or more (44):
INS, CAT, CD69, CHRM2, CP, CRP, CTSH, DDIT3, HLA-DQA1, HLA-DQB1, HLA-DRB1, HP, HSD11B2, IFNG, IGF1, IL2RA, IL6, IL10, ITPR3, KCNJ11, NOS1, NOS3, PAX4, PRKCQ, CCL20,
SLC11A1, STAT3, ABCC8, HNF1A, TNF, TYK2, AIFM1, SH2B3, CLEC16A, PTPN22, FGF21, IL19, IL20, SLC29A3, BACH2, C1QTNF6, GLIS3, IL27, CASP12

UMLS: C4554117
